autosomal dominant cutis laxa 3
Mus musculus, Alliance of Genome Resources disease annotations

An autosomal dominant cutis laxa characterized by thin skin with visible veins and wrinkles, cataract or corneal clouding, clenched fingers, pre- and postnatal growth retardation, moderate intellectual disability, and a combination of muscle hypotonia with brisk muscle reflexes that has material basis in heterozygous mutation in the ALDH18A1 gene on chromosome 10q24.

Identifier: DOID:0070131
Synonyms: ADCL3
Parent terms: is a autosomal dominant cutis laxa
Evidence codes: IEA electronic annotation

Associated genes (1):
- Aldh18a1 (aldehyde dehydrogenase 18 family, member A1): implicated via orthology, IEA based on ALDH18A1 (Hsa)
